Organism: Homo sapiens
Source: Enrichr library Rummagene signatures
Set type: gene sets mined from supplementary tables of open-access papers
Resource: https://rummagene.com/

Labelled down (73):
- ABI3 (ABI family member 3)
- ACSL6 (acyl-CoA synthetase long chain family member 6)
- ANK2 (ankyrin 2)
- APC2 (APC regulator of Wnt signaling pathway 2)
- CCDC85C (coiled-coil domain containing 85C)
- CCHCR1 (coiled-coil alpha-helical rod protein 1)
- CDCA4 (cell division cycle associated 4)
- CDCP1 (CUB domain containing protein 1)
- CELSR1 (cadherin EGF LAG seven-pass G-type receptor 1)
- CENPV (centromere protein V)
- CIAPIN1 (cytokine induced apoptosis inhibitor 1)
- CRYBA1 (crystallin beta A1)
- CXCL12 (C-X-C motif chemokine ligand 12)
- DNAH1 (dynein axonemal heavy chain 1)
- DPY30 (dpy-30 histone methyltransferase complex regulatory subunit)
- DRC4 (dynein regulatory complex subunit 4)
- DTWD2 (DTW motif tRNA-uridine aminocarboxypropyltransferase 2)
- DUSP19 (dual specificity phosphatase 19)
- EID2 (EP300 interacting inhibitor of differentiation 2)
- EPHB2 (EPH receptor B2)
- ERCC4 (ERCC excision repair 4, endonuclease catalytic subunit)
- FKBP11 (FKBP prolyl isomerase 11)
- GDF3 (growth differentiation factor 3)
- GEMIN6 (gem nuclear organelle associated protein 6)
- GSTT2 (glutathione S-transferase theta 2 (gene/pseudogene))
- GSTT2B (glutathione S-transferase theta 2B)
- GTF2H4 (general transcription factor IIH subunit 4)
- HEBP1 (heme binding protein 1)
- HIP1R (huntingtin interacting protein 1 related)
- IGDCC4 (immunoglobulin superfamily DCC subclass member 4)
- LAMB2 (laminin subunit beta 2)
- LAPTM4B (lysosomal protein transmembrane 4 beta)
- LCK (LCK proto-oncogene, Src family tyrosine kinase)
- LDHD (lactate dehydrogenase D)
- MIIP (migration and invasion inhibitory protein)
- MOB2 (MOB kinase activator 2)
- MRPL23 (mitochondrial ribosomal protein L23)
- MRPS11 (mitochondrial ribosomal protein S11)
- NECTIN1 (nectin cell adhesion molecule 1)
- NRAP (nebulin related anchoring protein)
- NTPCR (nucleoside-triphosphatase, cancer-related)
- PABPN1 (poly(A) binding protein nuclear 1)
- PALM3 (paralemmin 3)
- PGAP4 (post-GPI attachment to proteins GalNAc transferase 4)
- PKN3 (protein kinase N3)
- PLA2G4C (phospholipase A2 group IVC)
- POLE2 (DNA polymerase epsilon 2, accessory subunit)
- POMK (protein O-mannose kinase)
- PPL (periplakin)
- PPP2R3C (protein phosphatase 2 regulatory subunit B''gamma)
- PRAF2 (PRA1 domain family member 2)
- PRKAA2 (protein kinase AMP-activated catalytic subunit alpha 2)
- PSMG1 (proteasome assembly chaperone 1)
- PTPRD (protein tyrosine phosphatase receptor type D)
- PUS7 (pseudouridine synthase 7)
- RAB11FIP5 (RAB11 family interacting protein 5)
- RBP1 (retinol binding protein 1)
- RIBC1 (RIB43A domain with coiled-coils 1)
- RNF122 (ring finger protein 122)
- SH2D4A (SH2 domain containing 4A)
- SLC6A8 (solute carrier family 6 member 8)
- SMCO4 (single-pass membrane protein with coiled-coil domains 4)
- SULT2B1 (sulfotransferase family 2B member 1)
- SYNGR1 (synaptogyrin 1)
- TBXA2R (thromboxane A2 receptor)
- TFR2 (transferrin receptor 2)
- TMEM107 (transmembrane protein 107)
- TMEM81 (transmembrane protein 81)
- TNPO2 (transportin 2)
- TRMU (tRNA mitochondrial 2-thiouridylase)
- TTLL3 (tubulin tyrosine ligase like 3)
- ZBTB25 (zinc finger and BTB domain containing 25)
- ZFP30 (ZFP30 zinc finger protein)

Gene set: PMC6627005-mmc2.xlsx-BM FL Down 1 5-1110038B12RIK
Study: PMC6627005
